Organism: Homo sapiens
Source: Enrichr library Rare Diseases AutoRIF ARCHS4 Predictions
Set type: genes associated with a disease
Resource: https://amp.pharm.mssm.edu/geneshot/

Genes (200):
ABCC1, ABCD1, ACTN1, ACTN4, ADAM9, ADGRA2, AMPD3, ANO6, ANXA11, ARAP1, ARHGAP31, ARHGEF11, ARHGEF2, ATP13A3, B4GALT5, BCL3, BMP1, C1R, C1S, CAPN2, CAPNS1, CD151, CD81, CDC42BPB, CEBPB,
CHMP4B, CHPF2, CRIM1, CTSA, CTSB, CTSZ, CYFIP1, DENND5A, DNASE1L1, DNM2, DRAM1, DSE, ECE1, EFEMP2, EHBP1L1, EHD1, EHD2, EHD4, ELF4, ELL, EMILIN1, EMILIN2, ENG, EPAS1, FAM20C,
FCGRT, FLII, FLNA, FN1, FNDC3B, FOSL2, FSTL1, FURIN, GAA, GAK, GNAI2, GNS, GPR84, GRINA, GRN, H6PD, HDLBP, HEG1, HELZ2, ICAM1, IER3, IGF2R, IL13RA1, INF2, INPPL1,
IRAK2, ISY1-RAB43, ITGB1, ITGB5, KHNYN, LAMB1, LAMB2, LAMC1, LAMP1, LASP1, LMNA, LRP1, LRP10, LTBP2, MAN2B1, MAPKAPK2, METRNL, MGAT1, MGAT4B, MICAL2, MMP14, MMP19, MOGS, MRC2, MVP,
MXRA8, MYH9, MYO1C, MYO1E, MYO9B, MYOF, NAGLU, NCOR2, NDST1, NFE2L1, NFKB1, NFKB2, NIBAN2, NINJ1, NOTCH2, NUCB1, OGFR, P4HB, PACSIN2, PALM2AKAP2, PARVA, PDCD1LG2, PFKFB3, PICALM, PLAUR,
PLEKHM2, PLEKHO2, PLOD1, PLXNB2, PLXND1, PNPLA6, PPARD, PPP1R18, PSAP, PTGS2, PVR, PXDC1, RAB35, RAB5C, RAPGEF1, RCN3, RELB, RIPK1, RNF19B, RRAS, RRBP1, SBNO2, SDF4, SEC61A1, SEPTIN9,
SIRPA, SLC12A4, SLC15A3, SLC16A3, SLC38A10, SLC39A13, SLC39A7, SLC4A2, SNX33, SNX9, SOCS3, SPHK1, SPSB1, SQOR, SQSTM1, SRC, STAT6, STEAP3, SUPT6H, SZRD1, TAOK2, TBC1D2B, TFE3, TGFBR2, TGOLN2,
TICAM1, TIMP2, TLN1, TMBIM1, TMEM127, TMEM63B, TNFAIP2, TNFRSF1A, TNIP1, TNS3, TOM1, TPCN1, TPM4, TRIM25, TRIP10, TSPAN4, UNC93B1, UPF1, VASP, WDR1, WDR81, ZC3H12A, ZDHHC5, ZSWIM8, ZYX

Set: Keratoconus
